Module: cell junction (M162.1)
Species: Homo sapiens
Database: Blood transcription modules (Li and others, 2014)

Genes (11):
BSPRY, CDH1, CLDN3, CLDN4, CLDN7, DSP, EPB41L5, EPCAM, PKP3, S100A14, TJP3
